Compounds and their targets, DGIdb
Organism: Homo sapiens

ELOTUZUMAB: SLAMF7 (antibody, inhibitor; ChEMBL, GuideToPharmacology, TTD, TdgClinicalTrial)
MYRCLUDEX B: SLC10A1 (inhibitor; ChEMBL)
HEPALATIDE: SLC10A1 (inhibitor; ChEMBL)
BULEVIRTIDE: SLC10A1 (inhibitor; ChEMBL, GuideToPharmacology)
[3H]TAUROCHOLIC ACID: SLC10A2 (GuideToPharmacology); SLCO1C1 (inhibitor; GuideToPharmacology)
S-8921: SLC10A2 (TTD)
TAUROCHOLIC ACID: SLC10A2 (TTD); CEL (TTD)
VOLIXIBAT: SLC10A2 (inhibitor; ChEMBL)
MARALIXIBAT CHLORIDE: SLC10A2 (inhibitor; ChEMBL)
ELOBIXIBAT: SLC10A2 (inhibitor; ChEMBL, GuideToPharmacology, TTD)
MARALIXIBAT: SLC10A2 (inhibitor; ChEMBL, GuideToPharmacology, TTD); SLC10A1 (TTD); JAG1 (PharmGKB)
LINERIXIBAT: SLC10A2 (inhibitor; ChEMBL, TTD)
SC-435: SLC10A2 (inhibitor; GuideToPharmacology)
264W94: SLC10A2 (inhibitor; GuideToPharmacology, TTD)
COMPOUND 6B [PMID: 22749870]: SLC11A2 (inhibitor; GuideToPharmacology)
sulfonamides, plain: SLC12A1 (PharmGKB)
POTASSIUM CHLORIDE: SLC12A1 (TTD); G6PD (FDA)
ETHACRYNATE SODIUM: SLC12A1 (inhibitor; ChEMBL, TTD)
CHLOROTHIAZIDE SODIUM: SLC12A3 (inhibitor; ChEMBL)
HYDROFLUMETHIAZIDE: SLC12A3 (inhibitor; ChEMBL); KDM4E (DTC); SLC12A1 (TEND, TTD, TdgClinicalTrial)
POLYTHIAZIDE: SLC12A3 (inhibitor; ChEMBL, TEND, TTD, TdgClinicalTrial)
BENDROFLUMETHIAZIDE: SLC12A3 (inhibitor; ChEMBL, TEND, TTD, TdgClinicalTrial); SLC12A1 (TTD)
QUINETHAZONE: SLC12A3 (inhibitor; ChEMBL, TEND, TdgClinicalTrial)
VU0240551: SLC12A5 (inhibitor; GuideToPharmacology)
ETG-5773: SLC13A5 (inhibitor; GuideToPharmacology)
COMPOUND 7 [PMID: 37428122]: SLC13A5 (inhibitor; GuideToPharmacology)
PF-06761281: SLC13A5 (inhibitor; GuideToPharmacology)
BI01383298: SLC13A5 (inhibitor; GuideToPharmacology)
PF-06649298: SLC13A5 (inhibitor; GuideToPharmacology)
COMPOUND 1A [PMID: 23597791]: SLC14A1 (inhibitor; GuideToPharmacology)
[3H]GLYSAR: SLC15A1 (DTC, GuideToPharmacology); SLC15A2 (GuideToPharmacology)
[3H]-LKP: SLC15A1 (GuideToPharmacology)
[3H]-IPP: SLC15A1 (GuideToPharmacology)
GLYCYL-[13C3]-SARCOSINE: SLC15A1 (GuideToPharmacology)
[3H]MIROGABALIN: SLC15A1 (GuideToPharmacology); SLC15A2 (GuideToPharmacology)
[11C]GLYSAR: SLC15A1 (GuideToPharmacology); SLC15A2 (GuideToPharmacology)
(3,5)-[19F]2-PHE-ψ-ALA: SLC15A1 (GuideToPharmacology); SLC15A2 (GuideToPharmacology)
[14C]GLYSAR: SLC15A1 (GuideToPharmacology); SLC15A2 (GuideToPharmacology)
[18F]FEPPG: SLC15A1 (GuideToPharmacology); SLC15A2 (GuideToPharmacology)
LYS[Z(NO2)]-LYS[Z(NO2)]: SLC15A1 (inhibitor; GuideToPharmacology); SLC15A2 (inhibitor; GuideToPharmacology)
